R-(+)-7-Hydroxy-DPAT hydrobromide
Homo sapiens, Probes & Drugs

Targets (12):
- ADRB2 (adrenoceptor beta 2): cellular pActivity 4.07
- CASP1 (caspase 1): biochemical pActivity 4.4
- CHRM1 (cholinergic receptor muscarinic 1): biochemical pActivity 5.4
- CYP2D6 (cytochrome P450 family 2 subfamily D member 6 (gene/pseudogene)): biochemical pActivity 6.1
- DRD2 (dopamine receptor D2): biochemical pActivity 6.47; cellular pActivity 7.4
- DRD3 (dopamine receptor D3): cellular pActivity 8.66
- DRD4 (dopamine receptor D4): cellular pActivity 6.96
- HTR1A (5-hydroxytryptamine receptor 1A): biochemical pActivity 5.49
- KMT2A (lysine methyltransferase 2A): biochemical pActivity 4.4
- LEF: biochemical pActivity 4.9
- LMNA (lamin A/C): biochemical pActivity 5.2
- MEN1 (menin 1): biochemical pActivity 4.4
